mating projection base
Candida tropicalis MYA-3404, Gene Ontology annotations

The region where the mating projection meets the bulk of the cell, in unicellular fungi exposed to mating pheromone.

Identifier: GO:0001400
Parent terms: is a cellular anatomical structure; part of mating projection
Aspect: cellular component
Evidence codes: IEA electronic annotation

Genes annotated directly (1):
- CDC12 (septin): located in, IEA
